methylmalonic aciduria due to methylmalonyl-CoA mutase deficiency
Homo sapiens, Alliance of Genome Resources disease annotations

A methylmalonic acidemia characterized by accumulation of methylmalonic acid in the blood that is unresponsive to vitamn B12 therapy and that has material basis in mutation in the MUT gene on chromosome 6p12.3.

Identifier: DOID:0060740
Synonyms: MAMM; methylmalonic acidemia due to methylmalonyl-CoA mutase deficiency; MMA due to MCM Deficiency; vitamin B12-unresponsive methylmalonic aciduria
Parent terms: is a methylmalonic acidemia
Evidence codes: IAGP association of genotype and phenotype; IEA electronic annotation

Associated genes (1):
- MMUT (methylmalonyl-CoA mutase): implicated, IAGP PMID:27167370; IAGP | implicated via orthology, IEA based on Mmut (Mmu)
